# SOSS complex

Organism: Gallus gallus
Source: Gene Ontology annotations
Aspect: cellular component
Evidence codes: IBA biological aspect of ancestor; IEA electronic annotation; ISS sequence or structural similarity

A protein complex that functions downstream of the MRN complex to promote DNA repair and the G2/M checkpoint. The SOSS complex associates with single-stranded DNA at DNA lesions and is composed of SOSS-B (SOSS-B1/OBFC2B or SOSS-B2/OBFC2A), SOSS-A/INTS3 and SOSS-C/C9orf80.

Genes annotated directly (4):
- NABP1 (nucleic acid binding protein 1): part of, IBA; IEA
- INTS3 (integrator complex subunit 3): part of, IEA
- INIP (INTS3 and NABP interacting protein): part of, IEA; ISS; IBA
- NABP2 (nucleic acid binding protein 2): part of, IBA; IEA

Identifier: GO:0070876
Parent terms: is a nuclear protein-containing complex
